Relations of Homo sapiens TAF1 in curated interaction databases, through Pathway Commons (part 3 of 3)

TAF1 interacts with RGS4 (BIND) [PMID 15899964, 15988478]; RHBDF1 (BIND) [PMID 15899964, 15988478]; RHEB (BIND) [PMID 12808131]; RHOBTB3 (BIND) [PMID 15899964]; RHOT2 (BioGRID) [PMID 31753913]; RIC1 (BIND) [PMID 15899964]; RICTOR (BioGRID) [PMID 31753913]; RIDA (BIND) [PMID 12808131]; RIGI (BIND) [PMID 12808131]; RIOK1 (BIND) [PMID 15899964]; RIOK3 (BIND) [PMID 15899964, 15988478]; RIPK2 (BIND) [PMID 12808131]; RIT2 (BIND) [PMID 15899964, 15988478]; RNASEH2A (BIND) [PMID 12808131]; RNF7 (BIND) [PMID 12808131]; RNGTT (BIND) [PMID 15899964]; RNPS1 (BIND) [PMID 12808131]; RPA1 (BioGRID) [PMID 34056863]; RPL10 (BIND) [PMID 12808131, 15899964]; RPL11 (BIND) [PMID 12808131]; RPL13 (BIND) [PMID 12808131]; RPL15 (BIND) [PMID 12808131]; RPL17 (BIND) [PMID 12808131]; RPL18 (BIND) [PMID 12808131]; RPL19 (BIND) [PMID 12808131].
TAF1 interacts with RPL24 (BIND) [PMID 12808131]; RPL27 (BIND) [PMID 12808131]; RPL27A (BIND) [PMID 12808131]; RPL28 (BIND) [PMID 12808131]; RPL31 (BIND/BioGRID) [PMID 12808131, 34079125]; RPL32 (BIND) [PMID 12808131]; RPL36 (BIND) [PMID 12808131]; RPL36A (BIND) [PMID 12808131]; RPL37 (BIND) [PMID 12808131]; RPL37A (BIND) [PMID 12808131]; RPL39 (BIND) [PMID 15899964]; RPL6 (BIND) [PMID 12808131]; RPL8 (BIND) [PMID 12808131]; RPL9 (BIND) [PMID 12808131]; RPL9P7 (BIND) [PMID 12808131]; RPL9P8 (BIND) [PMID 12808131]; RPLP1 (BIND) [PMID 12808131]; RPRM (BIND) [PMID 15899964, 15988478]; RPS13 (BIND) [PMID 12808131]; RPS15 (BIND) [PMID 12808131]; RPS16 (BIND) [PMID 12808131]; RPS17 (BIND) [PMID 12808131]; RPS2 (BIND) [PMID 12808131]; RPS20 (BIND) [PMID 12808131]; RPS21 (BIND) [PMID 12808131].
TAF1 interacts with RPS25 (BIND) [PMID 12808131]; RPS26 (BIND) [PMID 12808131]; RPS27A (BIND) [PMID 12808131]; RPS27L (BIND) [PMID 12808131]; RPS29 (BIND) [PMID 12808131]; RPS3 (BIND) [PMID 12808131]; RPS5 (BIND) [PMID 12808131]; RPS6 (BIND) [PMID 12808131]; RPS6KA5 (BIND) [PMID 12808131]; RPS6KB1 (BIND) [PMID 12808131]; RPS9 (BIND) [PMID 15899964, 15988478]; RRAGA (BIND) [PMID 12808131]; RRAGB (BIND) [PMID 12808131]; RRM1 (BIND) [PMID 15899964, 15988478]; RRM2B (BIND) [PMID 15899964]; RRP9 (BIND) [PMID 12808131]; RSL24D1 (BIND) [PMID 12808131]; RSU1 (BIND) [PMID 12808131]; RTCA (BIND) [PMID 12808131]; RTN3 (BIND) [PMID 12808131]; RXRB (BIND) [PMID 12808131]; RXRG (BIND) [PMID 12808131]; S100A4 (BIND) [PMID 15899964, 15988478]; SAE1 (BIND) [PMID 12808131]; SAMD1 (BioGRID) [PMID 31753913].
TAF1 interacts with SAMD13 (BIND) [PMID 15899964, 15988478]; SAP18 (BIND) [PMID 12808131]; SAP30 (BIND) [PMID 12808131]; SAP30BP (BIND) [PMID 12808131]; SARS2 (BIND) [PMID 15899964, 15988478]; SAT1 (BIND) [PMID 12808131]; SAV1 (BIND) [PMID 12808131]; SCAMP3 (BIND) [PMID 12808131]; SCAND1 (BIND) [PMID 12808131]; SCARA5 (BIND) [PMID 15899964]; SCCPDH (BioGRID) [PMID 26186194, 33961781]; SCD (BIND) [PMID 12808131]; SCEL (BIND) [PMID 12808131]; SCIN (BIND) [PMID 15899964]; SCLY (BIND) [PMID 12808131]; SCML2 (BIND) [PMID 12808131]; SCO1 (BIND) [PMID 12808131]; SCO2 (BioGRID) [PMID 31753913]; SDF2 (BIND) [PMID 12808131]; SDF2L1 (BIND) [PMID 12808131]; SDF4 (BioGRID) [PMID 31753913]; SDHD (BIND) [PMID 12808131]; SEC23B (BIND) [PMID 12808131]; SEC31A (BIND) [PMID 12808131]; SEC61B (BIND) [PMID 12808131].
TAF1 interacts with SEC62 (BIND) [PMID 12808131]; SEC63 (BIND) [PMID 15899964]; SELENBP1 (BIND) [PMID 15899964, 15988478]; SEM1 (BIND) [PMID 12808131]; SENP3 (BioGRID) [PMID 33961781]; SERF2 (BIND) [PMID 15899964, 15988478]; SERP1 (BIND) [PMID 12808131]; SERPINB5 (BIND) [PMID 15899964, 15988478]; SERPINB8 (BIND) [PMID 12808131, 15899964, 15988478]; SERPINE1 (BIND) [PMID 15899964]; SERPINI1 (BIND) [PMID 12808131]; SERTAD1 (BIND) [PMID 12808131]; SERTAD3 (BIND) [PMID 12808131]; SESN1 (BIND) [PMID 12808131]; SF1 (BIND) [PMID 15899964, 15988478]; SF3B4 (BIND) [PMID 12808131]; SFI1 (BIND) [PMID 15899964]; SFPQ (BIND) [PMID 12808131]; SFSWAP (BIND) [PMID 12808131]; SGCA (IntAct/BioGRID) [PMID 23414517]; SGK1 (BIND) [PMID 15899964]; SH2D3C (BIND) [PMID 12808131]; SH3BGRL (BIND) [PMID 12808131]; SH3BP2 (BioGRID) [PMID 31753913]; SHC1 (BIND) [PMID 15899964, 15988478].
TAF1 interacts with SHPK (BIND) [PMID 12808131]; SIGLEC12 (BIND) [PMID 15899964, 15988478]; SIGMAR1 (BIND) [PMID 12808131]; SIN3A (BioGRID) [PMID 12453419]; SINHCAF (BIND) [PMID 12808131]; SIPA1 (BioGRID) [PMID 31753913]; SKIC2 (BIND) [PMID 12808131]; SLAMF7 (BIND) [PMID 12808131]; SLC10A3 (BIND) [PMID 15899964]; SLC12A2 (BIND) [PMID 12808131]; SLC17A3 (BIND) [PMID 12808131]; SLC1A2 (BIND) [PMID 15899964, 15988478]; SLC1A5 (BIND) [PMID 12808131]; SLC22A4 (BIND) [PMID 15899964]; SLC22A5 (BIND) [PMID 15899964]; SLC25A11 (BIND) [PMID 12808131]; SLC25A19 (BIND) [PMID 15988478]; SLC25A3 (BIND) [PMID 12808131]; SLC25A40 (BIND) [PMID 12808131]; SLC2A1 (BIND) [PMID 12808131]; SLC2A5 (BIND) [PMID 15899964, 15988478]; SLC2A6 (BIND) [PMID 12808131]; SLC31A1 (BIND) [PMID 12808131]; SLC35E3 (BIND) [PMID 12808131]; SLC35F6 (BIND) [PMID 15899964, 15988478].
TAF1 interacts with SLC37A1 (BIND) [PMID 15899964]; SLC38A1 (BIND) [PMID 12808131]; SLC39A6 (BIND) [PMID 12808131]; SLC39A7 (BIND) [PMID 12808131]; SLC39A8 (BIND) [PMID 12808131]; SLC3A2 (BIND) [PMID 15899964, 15988478]; SLC43A1 (BIND) [PMID 12808131]; SLC4A11 (BioGRID) [PMID 31753913]; SLC5A6 (BIND) [PMID 12808131]; SLC6A5 (BIND) [PMID 15899964, 15988478]; SLCO4A1 (BIND) [PMID 15899964]; SMAD1 (BioGRID) [PMID 27703004]; SMAD2 (BioGRID) [PMID 27703004]; SMAD3 (BioGRID) [PMID 27703004]; SMARCA2 (BioGRID) [PMID 12453419]; SMARCA4 (HPRD) [PMID 11780067]; SMARCB1 (HPRD) [PMID 11780067]; SMARCC1 (HPRD) [PMID 11780067]; SMARCC2 (HPRD) [PMID 11780067]; SMARCD1 (HPRD) [PMID 11780067]; SMARCE1 (HPRD) [PMID 11780067]; SMC2 (BIND) [PMID 12808131]; SMC4 (BIND) [PMID 12808131]; SNAP29 (BIND) [PMID 15899964]; SNAPC1 (BIND) [PMID 12808131].
TAF1 interacts with SNAPC3 (BIND) [PMID 12808131]; SNRNP40 (BIND) [PMID 12808131]; SNRNP70 (BIND) [PMID 12808131]; SNRPA (BIND) [PMID 12808131, 15899964, 15988478]; SNRPB2 (BIND) [PMID 12808131]; SNRPD2 (BIND) [PMID 15899964, 15988478]; SNRPD3 (BIND) [PMID 12808131]; SNX1 (BIND) [PMID 12808131, 15899964, 15988478]; SNX27 (BIND) [PMID 15899964, 15988478]; SNX3 (BIND) [PMID 12808131, 15899964]; SNX5 (BIND) [PMID 12808131]; SNX6 (BIND) [PMID 12808131]; SOD1 (BIND) [PMID 12808131, 15899964]; SP110 (BIND/BioGRID) [PMID 15899964, 15988478, 31753913]; SP4 (BIND) [PMID 12808131]; SPAG4 (BIND) [PMID 15899964]; SPAG5 (BIND) [PMID 12808131]; SPAG7 (BIND) [PMID 12808131]; SPATA13 (BIND) [PMID 15899964]; SPATA25 (BioGRID) [PMID 33961781]; SPDYE4 (IntAct) [PMID 35016035]; SPEG (BIND) [PMID 15899964, 15988478]; SPI1 (BIND) [PMID 15899964, 15988478]; SPIB (BIND) [PMID 12808131]; SPRR1A (BIND) [PMID 15899964, 15988478].
TAF1 interacts with SPTAN1 (BioGRID) [PMID 17607528]; SPTBN4 (BIND) [PMID 15899964, 15988478]; SPTLC2 (BIND) [PMID 12808131]; SQOR (BioGRID) [PMID 31753913]; SQSTM1 (BIND) [PMID 12808131]; SRC (BIND) [PMID 15899964]; SRD5A1 (BIND) [PMID 12808131]; SREBF1 (BIND) [PMID 15988478]; SREBF2 (BIND) [PMID 12808131]; SRI (BIND) [PMID 12808131]; SRP19 (BIND) [PMID 12808131]; SRP54 (BIND) [PMID 12808131]; SRP68 (BIND) [PMID 12808131]; SRPRA (BIND) [PMID 12808131]; SRR (BIND) [PMID 12808131]; SRRM1 (BIND) [PMID 12808131]; SRRM2 (BIND) [PMID 12808131]; SRSF1 (BIND) [PMID 12808131]; SRSF11 (BIND) [PMID 12808131]; SRSF2 (BIND) [PMID 12808131]; SRSF5 (BIND) [PMID 12808131]; SRSF7 (BIND) [PMID 12808131]; SSB (BIND) [PMID 12808131]; SSR3 (BIND) [PMID 12808131]; ST7 (BIND) [PMID 15899964].
TAF1 interacts with ST8SIA4 (BIND) [PMID 12808131]; STAG2 (BIND) [PMID 15899964]; STAM (BIND) [PMID 12808131]; STAR (BIND) [PMID 15899964]; STAT2 (BIND) [PMID 12808131]; STEAP2 (BIND) [PMID 15899964]; STK11IP (BIND) [PMID 15899964, 15988478]; STK17B (BIND) [PMID 12808131]; STK26 (BIND) [PMID 12808131]; STOM (BIND) [PMID 12808131]; STOML2 (BIND) [PMID 12808131]; STRAP (BIND) [PMID 12808131]; STRN (BIND) [PMID 12808131]; STT3A (BIND) [PMID 12808131]; STX16 (BIND) [PMID 12808131]; STX8 (BIND) [PMID 12808131]; STXBP2 (BIND) [PMID 12808131]; STYXL1 (BIND) [PMID 12808131, 15899964]; SUB1 (HPRD) [PMID 9482861]; SUCLA2 (BIND) [PMID 12808131]; SUCLG1 (BIND) [PMID 12808131]; SUFU (BIND) [PMID 12808131]; SUGT1 (BIND) [PMID 12808131]; SUMO2 (BioGRID) [PMID 32786267]; SUPT16H (BIND) [PMID 12808131].
TAF1 interacts with SUPT3H (HPRD) [PMID 11564863]; SUPT5H (BIND) [PMID 12808131]; SURF2 (BIND) [PMID 12808131]; SUSD2 (BIND) [PMID 15899964]; SUV39H1 (BIND) [PMID 12808131]; SYK (BIND) [PMID 12808131, 15899964]; SYMPK (BIND) [PMID 12808131]; SYNJ1 (BIND) [PMID 12808131, 15899964]; SYPL1 (BIND) [PMID 12808131]; SYT8 (BIND) [PMID 15899964, 15988478]; SYTL5 (BIND) [PMID 15899964]; TAF10 (IntAct/DIP/BioGRID/HPRD) [PMID 7923369, 17643375, 23292512, 29111974]; TAF11 (BIND/DIP/BioGRID/HPRD) [PMID 12808131, 14580349, 23292512, 29111974]; TAF12 (BioGRID/HPRD) [PMID 11564863, 14580349, 31753913, 33961781]; TAF13 (DIP/BioGRID) [PMID 17643375, 23292512, 29111974, 31753913]; TAF15 (HPRD) [PMID 8663456]; TAF2 (BIND/IntAct/DIP/BioGRID/HPRD) [PMID 7680771, 10469661, 11564863, 12808131, 15870300, 22939629 and 1 more]; TAF3 (DIP/BioGRID) [PMID 22939629, 23292512, 26344197, 29111974, 31753913, 33961781]; TAF4 (DIP/BioGRID/HPRD) [PMID 11564863, 11564872, 14580349, 22939629, 23292512, 26344197 and 3 more]; TAF4B (BIND/BioGRID) [PMID 15601843, 29111974, 31753913]; TAF5 (BIND/IntAct/DIP/BioGRID/HPRD) [PMID 7680771, 9045704, 11564863, 12808131, 22939629, 23292512 and 3 more]; TAF6 (DIP/BioGRID/HPRD) [PMID 7667268, 11564863, 12453419, 22939629, 23292512, 26344197 and 2 more]; TAF7 (BIND/IntAct/DIP/BioGRID/HPRD) [PMID 7824954, 11564863, 11592977, 12808131, 14580349, 15899964 and 5 more]; TAF7L (IntAct/BioGRID) [PMID 12665565, 28514442, 31753913, 33961781]; TAF8 (IntAct/DIP/BioGRID/HPRD) [PMID 14580349, 23292512, 26186194, 28514442, 29111974, 31753913 and 1 more].
TAF1 interacts with TAF9 (BioGRID/HPRD) [PMID 11564863, 14580349, 29111974, 31753913]; TAF9B (BioGRID) [PMID 15899866, 22939629, 29111974, 35271311]; TAGLN2 (BIND) [PMID 12808131]; TAOK1 (BIND) [PMID 15988478]; TASOR2 (BIND) [PMID 15988478]; TAX1BP3 (BIND) [PMID 12808131]; TBC1D17 (BIND) [PMID 15899964, 15988478]; TBC1D3 (BIND) [PMID 15988478]; TBCE (BIND) [PMID 12808131]; TBL1X (BIND) [PMID 15899964]; TBP (IntAct/DIP/BioGRID/HPRD) [PMID 7597030, 7680771, 7958900, 8858156, 8995708, 9045704 and 17 more]; TBPL1 (BIND/BioGRID) [PMID 12808131, 17643375]; TBXA2R (BIND) [PMID 15899964, 15988478]; TBXAS1 (BIND) [PMID 15899964]; TCF12 (BIND/BioGRID) [PMID 12808131, 15899964, 15988478, 31753913]; TCF19 (BIND) [PMID 12808131]; TCF7 (BIND) [PMID 15899964]; TCF7L1 (BioGRID) [PMID 31753913]; TCF7L2 (BIND) [PMID 15988478]; TCN1 (BIND) [PMID 15899964, 15988478]; TDG (BIND) [PMID 12808131]; TELO2 (BIND) [PMID 15899964, 15988478]; TENT2 (BioGRID) [PMID 31753913]; TERF2IP (BioGRID) [PMID 34079125]; TES (BIND) [PMID 15899964].
TAF1 interacts with TESK2 (BIND) [PMID 12808131]; TFDP3 (BioGRID) [PMID 33961781]; TFEB (BIND) [PMID 15899964]; TFF1 (BIND) [PMID 15899964]; TFPT (BIND) [PMID 15899964, 15988478]; TFRC (BIND) [PMID 12808131]; TGFB1 (BIND) [PMID 15899964, 15988478]; TGM3 (BIND) [PMID 15899964]; TGOLN2 (BIND) [PMID 12808131]; THOC1 (BIND) [PMID 12808131]; THOC2 (BIND) [PMID 15899964]; THRAP3 (BIND) [PMID 12808131]; TIMM10 (BIND) [PMID 12808131]; TIMM10B (BIND) [PMID 12808131]; TIMM17A (BIND) [PMID 12808131]; TIMM22 (BIND) [PMID 12808131]; TIMM44 (BIND) [PMID 12808131]; TIMM8B (BIND) [PMID 12808131]; TIMM9 (BIND) [PMID 12808131]; TIMP1 (BIND) [PMID 15899964]; TIMP3 (BIND) [PMID 15899964]; TINF2 (IntAct/BioGRID) [PMID 26496610]; TIPARP (BioGRID) [PMID 35439318]; TK1 (BIND) [PMID 12808131]; TKTL1 (BIND) [PMID 15899964].
TAF1 interacts with TLE3 (BIND) [PMID 12808131]; TM2D3 (BIND) [PMID 15899964, 15988478]; TM9SF2 (BIND) [PMID 12808131]; TM9SF3 (BIND) [PMID 15988478]; TMED1 (BIND) [PMID 12808131]; TMED10 (BIND) [PMID 12808131]; TMEFF1 (BIND) [PMID 15899964]; TMEM11 (BIND) [PMID 12808131]; TMEM187 (BIND) [PMID 15899964]; TMEM248 (IntAct/BioGRID) [PMID 26496610]; TMEM41B (BIND) [PMID 15899964, 15988478]; TMEM50B (BIND) [PMID 15899964]; TMF1 (BIND) [PMID 12808131]; TMPO (BIND) [PMID 12808131]; TMSB4X (BIND) [PMID 12808131]; TMX3 (BioGRID) [PMID 31753913]; TNC (BIND) [PMID 15899964]; TNF (BIND) [PMID 15899964]; TNFAIP3 (BIND) [PMID 15899964]; TNFRSF10B (BIND) [PMID 15899964]; TNFRSF14 (BIND) [PMID 12808131]; TNFSF10 (BIND) [PMID 12808131]; TNFSF18 (BIND) [PMID 15899964, 15988478]; TNFSF8 (BIND) [PMID 12808131]; TNPO1 (BIND) [PMID 12808131].
TAF1 interacts with TNRC6A (BIND) [PMID 15899964, 15988478]; TNS1 (BIND) [PMID 15899964, 15988478]; TOM1 (BIND) [PMID 15899964]; TOMM22 (BIND) [PMID 12808131]; TOMM7 (BIND) [PMID 12808131]; TOP2A (BIND) [PMID 12808131]; TOPBP1 (BIND) [PMID 12808131]; TOPORS (BIND) [PMID 15899964]; TOR3A (BIND) [PMID 12808131]; TOX4 (BIND) [PMID 12808131]; TP53 (BIND/BioGRID) [PMID 10359315, 12808131, 15053879]; TP53BP1 (BIND) [PMID 15899964, 15988478]; TP53BP2 (BIND) [PMID 15899964, 15988478]; TP53I3 (BIND) [PMID 15899964, 15988478]; TP53INP1 (BIND) [PMID 15899964]; TPD52L2 (BIND) [PMID 12808131]; TPP2 (BIND) [PMID 12808131]; TPR (BIND) [PMID 12808131]; TRA2A (BIND) [PMID 12808131]; TRAF5 (BIND) [PMID 15899964, 15988478]; TRAM1 (BIND) [PMID 12808131]; TRDMT1 (BIND) [PMID 12808131]; TRERF1 (BIND) [PMID 15899964]; TRIB1 (BIND) [PMID 12808131]; TRIM13 (BIND) [PMID 15899964].
TAF1 interacts with TRIM23 (BIND) [PMID 12808131]; TRIM24 (BIND) [PMID 12808131]; TRIM25 (BIND) [PMID 12808131]; TRIM33 (BIND) [PMID 12808131]; TRIM44 (BIND) [PMID 12808131]; TRIM5 (BIND) [PMID 15899964, 15988478]; TRIM55 (BIND) [PMID 15899964]; TRIM58 (BIND) [PMID 15899964, 15988478]; TRIM6 (BIND) [PMID 15899964, 15988478]; TRIM67 (BioGRID) [PMID 36215168]; TRIP4 (BIND) [PMID 12808131]; TRMT11 (BIND) [PMID 12808131]; TRMT13 (BIND) [PMID 12808131]; TRMT6 (BIND) [PMID 12808131, 15899964]; TROAP (BIND) [PMID 12808131]; TRRAP (BIND/HPRD) [PMID 11564863, 15899964]; TSC2 (BIND) [PMID 12808131]; TSC22D1 (BIND) [PMID 12808131]; TSEN34 (BIND) [PMID 12808131, 15899964, 15988478]; TSG101 (BIND) [PMID 12808131]; TSGA10 (BIND) [PMID 15899964, 15988478]; TSHB (BIND) [PMID 12808131]; TSN (BIND) [PMID 12808131]; TSPAN32 (BIND) [PMID 15899964, 15988478]; TSPO (BIND) [PMID 15899964].
TAF1 interacts with TSSK4 (BioGRID) [PMID 31753913]; TTC3 (IntAct) [PMID 35914814]; TTC4 (BIND) [PMID 12808131]; TTF1 (BIND) [PMID 15899964]; TTYH1 (BIND) [PMID 15899964, 15988478]; TUBB (HPRD) [PMID 11780067]; TUBG1 (BIND) [PMID 12808131]; TUFT1 (BIND) [PMID 12808131, 15899964, 15988478]; TULP3 (BIND) [PMID 12808131]; TUSC2 (BIND) [PMID 12808131]; TXNRD1 (BIND) [PMID 12808131]; TYK2 (BIND/BioGRID) [PMID 12808131, 31753913]; U2AF1 (BIND) [PMID 12808131]; UBA2 (BIND) [PMID 12808131]; UBAC1 (BIND) [PMID 12808131]; UBE2D3 (BIND) [PMID 12808131]; UBE2G2 (BIND) [PMID 12808131]; UBE2I (BIND/BioGRID) [PMID 15637059, 15899964, 15988478]; UBE2N (BIND) [PMID 12808131]; UBE4A (BIND) [PMID 12808131]; UBL5 (BIND) [PMID 12808131]; UBQLN1 (BIND) [PMID 12808131]; UBR5 (BioGRID) [PMID 31365120]; UBTF (BIND/BioGRID/HPRD) [PMID 12498690, 12808131]; UBXN1 (BIND) [PMID 12808131].
TAF1 interacts with UBXN8 (BIND) [PMID 12808131]; UCHL1 (BIND) [PMID 12808131]; UCKL1 (BioGRID) [PMID 31753913]; UFM1 (BIND) [PMID 12808131]; ULBP1 (BIND) [PMID 12808131]; ULBP3 (BIND) [PMID 15899964]; UMPS (BIND) [PMID 12808131]; UNC5D (BioGRID) [PMID 31753913]; UQCC1 (BIND) [PMID 15899964]; UQCR10 (BIND) [PMID 12808131]; UQCRB (BIND) [PMID 12808131]; UQCRC2 (BIND) [PMID 12808131]; UQCRQ (BIND) [PMID 12808131]; URB1 (BIND) [PMID 15899964]; URB1-AS1 (BIND) [PMID 15899964]; USO1 (BIND) [PMID 12808131]; USP1 (BIND) [PMID 12808131]; USP37 (BioGRID) [PMID 26299517]; USP4 (BIND) [PMID 12808131]; USPL1 (BIND) [PMID 12808131]; UTF1 (BIND) [PMID 12808131]; UTP14A (BIND) [PMID 12808131]; UTP4 (BioGRID) [PMID 34079125]; UVRAG (BIND) [PMID 15899964, 15988478]; UXT (BIND) [PMID 12808131].
TAF1 interacts with VAMP1 (BIND) [PMID 12808131]; VAMP4 (BIND) [PMID 12808131]; VASP (BIND) [PMID 12808131]; VCP (BIND) [PMID 12808131]; VDAC2 (BIND) [PMID 12808131]; VDAC3 (BIND) [PMID 12808131]; VGF (BIND) [PMID 15899964]; VIM (BIND) [PMID 12808131, 15988478]; VIRMA (BioGRID) [PMID 29507755]; VPS29 (BIND) [PMID 12808131]; VPS41 (BIND) [PMID 12808131]; VPS4B (BIND) [PMID 12808131]; VPS52 (BIND) [PMID 12808131]; VPS72 (BIND) [PMID 15899964, 15988478]; VRK2 (BIND) [PMID 12808131]; WASL (BIND) [PMID 12808131]; WBP11 (BIND) [PMID 12808131]; WDR11 (BIND) [PMID 12808131]; WDR37 (BIND) [PMID 12808131]; WDR4 (BIND) [PMID 12808131]; WDR46 (BIND) [PMID 12808131]; WDR5 (IntAct/BioGRID) [PMID 15960975, 32076268, 33472061]; WDR76 (BioGRID) [PMID 27248496]; WEE1 (BIND) [PMID 15899964, 15988478]; WRNIP1 (BIND/BioGRID) [PMID 15899964, 31753913].
TAF1 interacts with WWP2 (BIND) [PMID 15899964, 15988478]; XAB2 (BIND) [PMID 15899964, 15988478]; XBP1 (BIND) [PMID 12808131, 15899964]; XIAP (BIND) [PMID 15899964]; XK (BIND) [PMID 12808131]; XPA (BIND) [PMID 12808131, 15899964]; XPR1 (BIND) [PMID 15899964, 15988478]; XRCC5 (BIND) [PMID 12808131]; XRCC6 (BIND/BioGRID) [PMID 12808131, 15899964, 30585729]; YBEY (BioGRID) [PMID 31753913]; YBX3 (BIND) [PMID 12808131]; YEATS4 (BIND) [PMID 12808131]; YIF1A (BIND) [PMID 12808131]; YME1L1 (BIND) [PMID 12808131]; YWHAH (BIND) [PMID 12808131, 15899964]; YY1 (IntAct/BioGRID) [PMID 35140242]; ZBED5 (BIND) [PMID 12808131]; ZBTB17 (BIND) [PMID 12808131]; ZBTB48 (BIND) [PMID 12808131]; ZBTB7A (BioGRID) [PMID 31753913]; ZCCHC10 (BioGRID) [PMID 33961781]; ZDHHC3 (BIND) [PMID 12808131]; ZFAND5 (BIND) [PMID 12808131]; ZFAT (BIND) [PMID 15899964]; ZFP36L1 (BIND) [PMID 12808131].
TAF1 interacts with ZFP37 (BIND) [PMID 12808131]; ZFPL1 (BIND) [PMID 12808131]; ZIC2 (BioGRID) [PMID 31753913]; ZIC3 (BIND) [PMID 15899964]; ZKSCAN5 (BIND) [PMID 12808131]; ZKSCAN8 (BIND) [PMID 12808131]; ZMPSTE24 (BIND) [PMID 12808131]; ZMYM3 (BIND) [PMID 12808131]; ZNF134 (BIND) [PMID 12808131]; ZNF136 (BIND) [PMID 12808131]; ZNF142 (BIND) [PMID 12808131]; ZNF174 (BIND) [PMID 12808131]; ZNF189 (BIND) [PMID 12808131]; ZNF195 (BIND) [PMID 12808131]; ZNF207 (BIND) [PMID 12808131]; ZNF225 (BIND) [PMID 12808131]; ZNF230 (BIND) [PMID 12808131]; ZNF235 (BIND) [PMID 12808131]; ZNF263 (BIND) [PMID 12808131]; ZNF267 (BIND) [PMID 12808131, 15899964, 15988478]; ZNF302 (BIND) [PMID 15899964, 15988478]; ZNF304 (BIND) [PMID 12808131]; ZNF330 (BioGRID) [PMID 34079125]; ZNF346 (BIND) [PMID 12808131]; ZNF35 (BIND) [PMID 12808131].
TAF1 interacts with ZNF362 (BioGRID) [PMID 31753913]; ZNF366 (BIND) [PMID 15899964]; ZNF410 (BIND) [PMID 12808131]; ZNF44 (BIND) [PMID 12808131]; ZNF544 (BIND) [PMID 12808131]; ZNF593 (BIND) [PMID 12808131]; ZNF610 (BIND) [PMID 15899964, 15988478]; ZNF613 (BIND) [PMID 15899964, 15988478]; ZNF687 (BIND) [PMID 15899964, 15988478]; ZNF76 (BIND) [PMID 12808131]; ZNF85 (BIND) [PMID 12808131]; ZNF880 (BIND) [PMID 15899964, 15988478]; ZNHIT1 (BIND) [PMID 12808131]; ZNRD2 (BIND) [PMID 12808131]; ZNRF3 (BioGRID) [PMID 31753913]; ZPR1 (BIND) [PMID 12808131, 15899964, 15988478]; ZRANB2 (BIND) [PMID 12808131]; ZSCAN12 (BIND) [PMID 12808131].
TAF1 is in a complex with ASH2L (CORUM) [PMID 15960975]; C17orf49 (CORUM) [PMID 15960975]; CHD3 (CORUM) [PMID 12453419]; CHD8 (CORUM) [PMID 15960975]; CPSF2 (CORUM) [PMID 12453419]; E2F6 (CORUM) [PMID 15960975]; EFTUD2 (CORUM) [PMID 12453419]; GTF2A1 (CORUM) [PMID 2247058]; GTF2A2 (CORUM) [PMID 2247058]; GTF2B (CORUM) [PMID 2247058]; HCFC1 (CORUM) [PMID 15960975]; HDAC1 (CORUM) [PMID 12453419]; HDAC2 (CORUM) [PMID 12453419]; HSPA4 (CORUM) [PMID 15960975]; INO80C (CORUM) [PMID 15960975]; KANSL1 (CORUM) [PMID 15960975]; KAT8 (CORUM) [PMID 15960975]; KDM1A (CORUM) [PMID 12453419]; KMT2A (CORUM) [PMID 12453419, 15960975]; KMT2D (CORUM) [PMID 15960975]; LAS1L (CORUM) [PMID 15960975]; MBD3 (CORUM) [PMID 12453419]; MCRS1 (CORUM) [PMID 15960975]; MGAM (CORUM) [PMID 15960975]; MTA2 (CORUM) [PMID 12453419].
TAF1 is in a complex with PELP1 (CORUM) [PMID 15960975]; PHF20 (CORUM) [PMID 15960975]; PRPF31 (CORUM) [PMID 15960975]; RAN (CORUM) [PMID 12453419]; RBBP4 (CORUM) [PMID 12453419]; RBBP5 (CORUM) [PMID 12453419, 15960975]; RBBP7 (CORUM) [PMID 12453419]; RNF2 (CORUM) [PMID 15960975]; RUVBL1 (CORUM) [PMID 15960975]; SAP18 (CORUM) [PMID 12453419]; SAP30 (CORUM) [PMID 12453419]; SENP3 (CORUM) [PMID 15960975]; SETD1A (CORUM) [PMID 15960975]; SIN3A (CORUM) [PMID 12453419]; SMARCA2 (CORUM) [PMID 12453419]; SMARCA5 (CORUM) [PMID 12453419]; SMARCB1 (CORUM) [PMID 12453419]; SMARCC1 (CORUM) [PMID 12453419]; SMARCC2 (CORUM) [PMID 12453419]; SYMPK (CORUM) [PMID 12453419]; TAF10 (IntAct/CORUM) [PMID 2247058, 7729427, 8663456, 8858156, 8890175, 9603525 and 13 more]; TAF11 (IntAct/CORUM) [PMID 2247058, 7729427, 8663456, 8858156, 8890175, 9045704 and 15 more]; TAF12 (IntAct/CORUM) [PMID 2247058, 7729427, 8663456, 8858156, 8890175, 9045704 and 15 more]; TAF13 (IntAct/CORUM) [PMID 2247058, 7729427, 8858156, 8890175, 9603525, 9695952 and 11 more]; TAF15 (CORUM) [PMID 8890175].
TAF1 is in a complex with TAF2 (IntAct/CORUM) [PMID 2247058, 9695952, 9836642, 10591645, 12237304, 14681455 and 8 more]; TAF3 (IntAct/CORUM) [PMID 2247058, 9695952, 12237304, 14681455, 16531235, 19308322 and 5 more]; TAF4 (IntAct/CORUM) [PMID 2247058, 7729427, 8663456, 8858156, 8890175, 9603525 and 15 more]; TAF4B (IntAct/CORUM) [PMID 8858156, 9695952, 12237304, 14681455, 16531235, 19308322 and 5 more]; TAF5 (IntAct/CORUM) [PMID 2247058, 7729427, 8663456, 8858156, 8890175, 9045704 and 15 more]; TAF6 (IntAct/CORUM) [PMID 2247058, 7729427, 8663456, 8858156, 8890175, 9603525 and 16 more]; TAF7 (IntAct/CORUM) [PMID 2247058, 7729427, 8663456, 8858156, 8890175, 9603525 and 13 more]; TAF8 (IntAct) [PMID 9695952, 12237304, 14681455, 16531235, 19308322, 23292512 and 4 more]; TAF9 (IntAct/CORUM) [PMID 2247058, 7729427, 8663456, 8858156, 8890175, 9603525 and 16 more]; TAF9B (CORUM) [PMID 15899866]; TBP (IntAct/CORUM) [PMID 2247058, 7729427, 8663456, 8858156, 8890175, 9045704 and 16 more]; TEX10 (CORUM) [PMID 15960975]; WDR5 (CORUM) [PMID 12453419, 15960975].